# decreased microtubule depolymerization during vegetative growth

Organism: Schizosaccharomyces pombe
Source: PomBase single-locus phenotype annotations

A cellular process phenotype observed in the vegetative growth phase of the life cycle in which microtubule depolymerization, i.e. the removal of tubulin dimers, occurs to a lesser extent than normal.

Genes whose perturbation gives this phenotype (5):
- nda3 (beta-1 tubulin): nda3-TB101 (amino_acid_mutation, Not assayed or wild type, microscopy) PMID:33925026
- klp5 (kinesin-8 family plus-end directed microtubule motor Klp5): klp5delta (deletion, microscopy) PMID:12426374
- alp14 (microtubule polymerase alp14): alp14delta (deletion, microscopy) PMID:22696680; alp14delta (deletion, microscopy) PMID:33925026
- klp6 (kinesin-8 family plus-end directed microtubule motor Klp6): klp6delta (deletion, microscopy) PMID:33925026; klp6delta (deletion, microscopy) PMID:12426374
- asp1 (inositol hexakisphosphate kinase/inositol pyrophosphate synthase): asp1-H397A (amino_acid_mutation, Not assayed or wild type, microscopy) PMID:25254656

Identifier: FYPO:0005682
Synonyms: decreased microtubule depolymerisation during vegetative growth; reduced microtubule depolymerization during vegetative growth
Parent terms: is a abnormal microtubule depolymerization during vegetative growth
